Birt-Hogg-Dube syndrome 2
Homo sapiens, GenCC gene-disease validity submissions

Identifier: MONDO:0800455

Genes (1):
- PRDM10 (PR/SET domain 10): limited (autosomal dominant, Ambry Genetics); limited (autosomal dominant, PanelApp Australia) PMID:36440963
